Compound: PD092220
Species: Homo sapiens
Database: Probes & Drugs

Targets (5):
- ADRA1A (adrenoceptor alpha 1A): cellular pActivity 8.28
- DRD2 (dopamine receptor D2): cellular pActivity 7.58
- HTR1A (5-hydroxytryptamine receptor 1A): biochemical pActivity 7.68
- HTR2A (5-hydroxytryptamine receptor 2A): cellular pActivity 10.4
- KCNH2 (potassium voltage-gated channel subfamily H member 2): cellular pActivity 6.7
